Phenotype: Gait disturbance (part 2 of 3)
Species: Homo sapiens
Database: Human Phenotype Ontology gene annotations
Description: The term gait disturbance can refer to any disruption of the ability to walk.
Identifier: HP:0001288
Synonyms: Abnormal gait; Abnormal walk; Difficulty in walking; Gait abnormalities; Gait difficulties; Gait disturbances
Parent terms: is a Abnormality of movement
Child terms with annotated genes: Spastic gait (83); Gait ataxia (283); Broad-based gait (128); Gait imbalance (91); Unsteady gait (223); Shuffling gait (45); Waddling gait (129); Falls (58); Inability to walk (418); Steppage gait (97); Cerebellar ataxia associated with quadrupedal gait (4); Gait apraxia (4); Crouch gait (1); Tip-toe gait (97); Impaired tandem gait (14); Freezing of gait (6); Dystonic gait (3); Antalgic gait (6); Impaired toe-walking ability (3); Impaired heel-walking ability (2); Intoeing (2); Out-toeing (1); Hyperlordotic gait (1)
Further genes annotated only to more specific terms: 645

Genes with this phenotype in their diseases, continued:
- GFPT1: Congenital myasthenic syndrome with glycosylation defect (ORPHA:353327, occasional)
- GIPC1: Oculopharyngodistal myopathy (ORPHA:98897, occasional)
- GJA1: Oculodentodigital dysplasia (ORPHA:2710, frequent)
- GJB1: X-linked Charcot-Marie-Tooth disease type 1 (ORPHA:101075, occasional); Charcot-Marie-Tooth disease X-linked dominant 1 (OMIM:302800, 16/18)
- GJC2: Autosomal recessive spastic paraplegia type 44 (ORPHA:320401, frequent)
- GLB1: GM1 gangliosidosis type 2 (OMIM:230600, 1/1)
- GLE1: lethal arthrogryposis-anterior horn cell disease syndrome (OMIM:611890)
- GLRA1: Hereditary hyperekplexia (ORPHA:3197, frequent)
- GLRB: Hereditary hyperekplexia (ORPHA:3197, frequent)
- GLRX5: spasticity-ataxia-gait anomalies syndrome (OMIM:616859)
- GMPPB: Muscle-eye-brain disease (ORPHA:588, very frequent); Congenital myasthenic syndrome with glycosylation defect (ORPHA:353327, occasional)
- GNE (glucosamine (UDP-N-acetyl)-2-epimerase/N-acetylmannosamine kinase): GNE myopathy (OMIM:605820); Juvenile amyotrophic lateral sclerosis (ORPHA:300605, frequent)
- GNPNAT1: rhizomelic dysplasia, Ain-Naz type (OMIM:619598, 6/6)
- GNPTAB: Mucolipidosis type III alpha/beta (ORPHA:423461, frequent)
- GNS: mucopolysaccharidosis type 3D (OMIM:252940, 1/3)
- GOSR2: progressive myoclonic epilepsy type 6 (OMIM:614018)
- GPAA1: Neurodevelopmental delay-seizures-ophthalmic anomalies-osteopenia-cerebellar atrophy syndrome (ORPHA:529665, frequent)
- GPHN: Hereditary hyperekplexia (ORPHA:3197, frequent)
- GPT2: Postnatal microcephaly-infantile hypotonia-spastic diplegia-dysarthria-intellectual disability syndrome (ORPHA:477673, frequent)
- GRID2: Autosomal recessive congenital cerebellar ataxia due to GRID2 deficiency (ORPHA:363432, frequent)
- GRIN2D: Non-specific early-onset epileptic encephalopathy (ORPHA:442835, occasional)
- GRN: Behavioral variant of frontotemporal dementia (ORPHA:275864, occasional)
- GTF2I: Williams syndrome (ORPHA:904, very frequent)
- GTF2IRD1: Williams syndrome (ORPHA:904, very frequent)
- GTF2IRD2: Williams syndrome (ORPHA:904, very frequent)
- GYG1: polyglucosan body myopathy type 2 (OMIM:616199)
- HACE1: Spastic paraplegia-severe developmental delay-epilepsy syndrome (ORPHA:464282, frequent)
- HARS1: Autosomal dominant Charcot-Marie-Tooth disease type 2W (ORPHA:488333, frequent); autosomal dominant Charcot-Marie-Tooth disease type 2W (OMIM:616625)
- HCN1: Non-specific early-onset epileptic encephalopathy (ORPHA:442835, occasional)
- HERC1: Megalencephaly-severe kyphoscoliosis-overgrowth syndrome (ORPHA:457359, frequent)
- HESX1: Kallmann syndrome (ORPHA:478, occasional)
- HEXB (hexosaminidase subunit beta): Sandhoff disease, juvenile form (ORPHA:309162, frequent)
- HINT1: Autosomal recessive axonal neuropathy with neuromyotonia (ORPHA:324442, frequent)
- HK1: Charcot-Marie-Tooth disease type 4G (ORPHA:99953, frequent); Charcot-Marie-Tooth disease type 4G (OMIM:605285)
- HLA-B: Behçet disease (ORPHA:117, frequent)
- HNRNPA1: HNRNPA1-related adult-onset distal myopathy (ORPHA:399086, frequent)
- HNRNPH2: intellectual developmental disorder, X-linked, syndromic, Bain type (OMIM:300986, 1/6)
- HPCA: Primary dystonia, DYT2 type (ORPHA:99657, frequent)
- HS6ST1: Kallmann syndrome (ORPHA:478, occasional)
- HSPB1: neuronopathy, distal hereditary motor, type 2B (OMIM:608634)
- HSPB3: neuronopathy, distal hereditary motor, type 2C (OMIM:613376)
- HSPB8: myopathy, myofibrillar, 13, with rimmed vacuoles (OMIM:621078, 5/5)
- HSPG2: 1p36 deletion syndrome (ORPHA:1606, very frequent); Schwartz-Jampel syndrome (ORPHA:800, very frequent)
- HTRA1: Cerebral autosomal recessive arteriopathy-subcortical infarcts-leukoencephalopathy (ORPHA:199354, frequent); cerebral arteriopathy, autosomal recessive, with subcortical infarcts and leukoencephalopathy 2 (OMIM:600142, 6/6); cerebral arteriopathy, autosomal dominant, with subcortical infarcts and leukoencephalopathy, type 2 (OMIM:616779, 6/10)
- HTT (huntingtin): Huntington disease (ORPHA:399, frequent)
- HYLS1: Isolated Joubert syndrome (ORPHA:475, frequent)
- IBA57: Autosomal recessive spastic paraplegia type 74 (ORPHA:468661, frequent)
- IFIH1: Aicardi-Goutières syndrome (ORPHA:51, frequent)
- IFNGR1: Behçet disease (ORPHA:117, frequent)
- IFT74: Isolated Joubert syndrome (ORPHA:475, frequent)
- IGHMBP2: Charcot-Marie-Tooth disease axonal type 2S (OMIM:616155)
- IL10 (interleukin 10): Behçet disease (ORPHA:117, frequent)
- IL12A (interleukin 12A): Behçet disease (ORPHA:117, frequent)
- IL12A-AS1: Behçet disease (ORPHA:117, frequent)
- IL17RD: Kallmann syndrome (ORPHA:478, occasional)
- IL23R: Behçet disease (ORPHA:117, frequent)
- INPP4A: neurodevelopmental disorder with growth impairment, quadriparesis, and poor or absent speech (OMIM:621354, 1/1)
- INPP5E: Joubert syndrome with ocular anomaly (ORPHA:220493, frequent); Isolated Joubert syndrome (ORPHA:475, frequent); Joubert syndrome with hepatic defect (ORPHA:1454, frequent)
- INPP5K: muscular dystrophy, congenital, with cataracts and impaired intellectual development (OMIM:617404)
- INTS1: neurodevelopmental disorder with cataracts, poor growth, and dysmorphic facies (OMIM:618571, 7/8)
- ISCU: hereditary myopathy with lactic acidosis due to ISCU deficiency (OMIM:255125, 1/1)
- ITPR1: aniridia-cerebellar ataxia-intellectual disability syndrome (OMIM:206700, 5/5); spinocerebellar ataxia type 29 (OMIM:117360, 2/2); spinocerebellar ataxia type 15/16 (OMIM:606658, 10/10)
- ITPR3: Charcot-Marie-Tooth disease, demyelinating, type 1J (OMIM:620111, 4/4)
- JAM2: basal ganglia calcification, idiopathic, 1 (OMIM:213600)
- JARID2: developmental delay with variable intellectual disability and dysmorphic facies (OMIM:620098, 1/16)
- JKAMP (JNK1/MAPK8 associated membrane protein): neurodevelopmental disorder with seizures and impaired intellectual and language development (OMIM:621533, 1/1)
- JPH3: Huntington disease-like 2 (ORPHA:98934, occasional)
- KATNIP: Isolated Joubert syndrome (ORPHA:475, frequent)
- KBTBD13: nemaline myopathy 6 (OMIM:609273); Childhood-onset nemaline myopathy (ORPHA:171439, frequent)
- KCNA2: Non-specific early-onset epileptic encephalopathy (ORPHA:442835, occasional)
- KCNAB2: 1p36 deletion syndrome (ORPHA:1606, very frequent)
- KCNB1: Non-specific early-onset epileptic encephalopathy (ORPHA:442835, occasional)
- KCNC2: Non-specific early-onset epileptic encephalopathy (ORPHA:442835, occasional)
- KCNC3: Spinocerebellar ataxia type 13 (ORPHA:98768, frequent)
- KCND3: Spinocerebellar ataxia type 19/22 (ORPHA:98772, very frequent)
- KCNH5: Non-specific early-onset epileptic encephalopathy (ORPHA:442835, occasional)
- KCNJ10: EAST syndrome (ORPHA:199343, occasional)
- KDM5A: El Hayek-Chahrour neurodevelopmental disorder (OMIM:620820, 1/9)
- KDM6B: neurodevelopmental disorder with coarse facies and mild distal skeletal abnormalities (OMIM:618505, 4/4)
- KIAA0586: Isolated Joubert syndrome (ORPHA:475, frequent)
- KIAA0753: Isolated Joubert syndrome (ORPHA:475, frequent); Orofaciodigital syndrome type 6 (ORPHA:2754, frequent)
- KIF1A (kinesin family member 1A): hereditary spastic paraplegia 30B (OMIM:620607, 2/2)
- KIF7: Orofaciodigital syndrome type 6 (ORPHA:2754, frequent)
- KLC2: Spastic paraplegia-optic atrophy-neuropathy syndrome (ORPHA:320406, frequent)
- KLC4: early-childhood-onset neurodegeneration with retinitis pigmentosa, sensorineural hearing loss, and demyelinating peripheral neuropathy (OMIM:621129, 1/1)
- KLHL40: Severe congenital nemaline myopathy (ORPHA:171430, occasional)
- KLHL41: Typical nemaline myopathy (ORPHA:171436, frequent); Intermediate nemaline myopathy (ORPHA:171433, frequent); Severe congenital nemaline myopathy (ORPHA:171430, occasional); 1 more
- KLHL9: KLHL9-related early-onset distal myopathy (ORPHA:399081, frequent)
- KLRC4: Behçet disease (ORPHA:117, frequent)
- KMT2B: dystonia 28, childhood-onset (OMIM:617284)
- KPNA3: Autosomal dominant spastic paraplegia type 37 (ORPHA:171612, occasional)
- KRAS: Lynch syndrome (ORPHA:144, occasional)
- KY: myofibrillar myopathy 7 (OMIM:617114, 1/1)
- L1CAM: MASA syndrome (ORPHA:2466, very frequent)
- LAMP2: Danon disease (ORPHA:34587, very frequent)
- LARGE1: Muscle-eye-brain disease (ORPHA:588, very frequent)
- LDB3: Late-onset distal myopathy, Markesbery-Griggs type (ORPHA:98912, very rare)
- LIMK1: Williams syndrome (ORPHA:904, very frequent)
- LMNA: Emery-Dreifuss muscular dystrophy 2, autosomal dominant (OMIM:181350, 18/18); Congenital muscular dystrophy due to LMNA mutation (ORPHA:157973, frequent); Autosomal recessive Emery-Dreifuss muscular dystrophy (ORPHA:98855, frequent); 2 more
- LMNB1 (lamin B1): Adult-onset autosomal dominant leukodystrophy (ORPHA:99027, frequent)
- LMOD3: Typical nemaline myopathy (ORPHA:171436, frequent); Severe congenital nemaline myopathy (ORPHA:171430, occasional)
- LNPK: neurodevelopmental disorder with epilepsy and hypoplasia of the corpus callosum (OMIM:618090, 3/3)
- LPIN1: Genetic recurrent myoglobinuria (ORPHA:99845, occasional)
- LRP12: amyotrophic lateral sclerosis type 28 (OMIM:620452, 2/10); Oculopharyngodistal myopathy (ORPHA:98897, occasional); oculopharyngodistal myopathy 1 (OMIM:164310)
- LRP4 (LDL receptor related protein 4): sclerosteosis 2 (OMIM:614305, 1/2); congenital myasthenic syndrome 17 (OMIM:616304, 1/1)
- LSM11: Aicardi-Goutières syndrome (ORPHA:51, frequent)
- LUZP1 (leucine zipper protein 1): 1p36 deletion syndrome (ORPHA:1606, very frequent)
- LYRM7: mitochondrial complex III deficiency nuclear type 8 (OMIM:615838, 6/6)
- LYST (lysosomal trafficking regulator): Chédiak-Higashi syndrome (ORPHA:167, occasional); Chediak-Higashi syndrome (OMIM:214500)
- MAFB: Multicentric carpo-tarsal osteolysis with or without nephropathy (ORPHA:2774, very frequent)
- MAPT: Behavioral variant of frontotemporal dementia (ORPHA:275864, occasional)
- MARCHF6: familial adult myoclonic epilepsy 3 (OMIM:613608)
- MARS1: Charcot-Marie-Tooth disease axonal type 2U (OMIM:616280, 3/3)
- MATN3: Multiple epiphyseal dysplasia type 5 (ORPHA:93311, occasional)
- MATR3: Vocal cord and pharyngeal distal myopathy (ORPHA:600, frequent)
- MCOLN1: Mucolipidosis type IV (ORPHA:578, very frequent)
- MDGA2: Non-specific early-onset epileptic encephalopathy (ORPHA:442835, occasional)
- MECP2: Proximal Xq28 duplication syndrome (ORPHA:1762, frequent); Atypical Rett syndrome (ORPHA:3095, very frequent); Rett syndrome (ORPHA:778, very frequent)
- MECR: dystonia, childhood-onset, with optic atrophy and basal ganglia abnormalities (OMIM:617282); MEPAN syndrome (ORPHA:508093, frequent)
- MED23: intellectual developmental disorder, autosomal recessive 18, with or without epilepsy (OMIM:614249, 1/1)
- MED25: Basel-Vanagaite-Smirin-Yosef syndrome (ORPHA:464738, occasional)
- MEFV: Behçet disease (ORPHA:117, frequent)
- MEGF10 (multiple EGF like domains 10): congenital myopathy 10B (OMIM:620249, 1/1)
- METTL27: Williams syndrome (ORPHA:904, very frequent)
- MFN2: Charcot-Marie-Tooth disease, axonal, autosomal recessive, type 2a2b; (OMIM:617087, 3/3); Multiple symmetric lipomatosis (ORPHA:2398, frequent)
- MICOS13: 3-methylglutaconic aciduria type 3 (ORPHA:67047, occasional)
- MICU1: Proximal myopathy with extrapyramidal signs (ORPHA:401768, frequent); proximal myopathy with extrapyramidal signs (OMIM:615673, 4/13)
- MIEF2: combined oxidative phosphorylation deficiency 49 (OMIM:619024, 1/1)
- MKS1: Joubert syndrome with ocular anomaly (ORPHA:220493, frequent); Isolated Joubert syndrome (ORPHA:475, frequent)
- MLH1: Lynch syndrome (ORPHA:144, occasional)
- MMADHC: Homocystinuria-megaloblastic anemia cblD type (OMIM:620952, 1/1); Methylmalonic acidemia with homocystinuria, type cblD (ORPHA:79283, very frequent)
- MMP13 (matrix metallopeptidase 13): Metaphyseal chondrodysplasia, Spahr type (ORPHA:2501, very frequent)
- MMP2: multicentric osteolysis, nodulosis, and arthropathy (OMIM:259600, 1/1)
- MMP23B (matrix metallopeptidase 23B): 1p36 deletion syndrome (ORPHA:1606, very frequent)
- MORC2: Charcot-Marie-Tooth disease axonal type 2Z (OMIM:616688, 2/4); Autosomal dominant Charcot-Marie-Tooth disease type 2Z (ORPHA:466768, frequent)
- MPV17: Charcot-Marie-Tooth disease, axonal, type 2EE (OMIM:618400); mitochondrial DNA depletion syndrome 6 (hepatocerebral type) (OMIM:256810, 1/1)
- MPZ: Roussy-Lévy syndrome (ORPHA:3115, frequent)
- MSH2: Lynch syndrome (ORPHA:144, occasional)
- MSH6: Lynch syndrome (ORPHA:144, occasional)
- MSTO1: mitochondrial myopathy-cerebellar ataxia-pigmentary retinopathy syndrome (OMIM:617675); Mitochondrial myopathy-cerebellar ataxia-pigmentary retinopathy syndrome (ORPHA:502423, frequent)
- MT-ATP6: MT-ATP6-related mitochondrial spastic paraplegia (ORPHA:320360, frequent); Familial infantile bilateral striatal necrosis (ORPHA:225154, frequent)
- MT-CO1: MELAS (ORPHA:550, frequent); Genetic recurrent myoglobinuria (ORPHA:99845, occasional)
- MT-CO2: MELAS (ORPHA:550, frequent)
- MT-CO3: MELAS (ORPHA:550, frequent); Genetic recurrent myoglobinuria (ORPHA:99845, occasional)
- MT-ND1: MELAS (ORPHA:550, frequent)
- MT-ND4: MELAS (ORPHA:550, frequent)
- MT-ND5: MELAS (ORPHA:550, frequent)
- MT-ND6 (mitochondrially encoded NADH dehydrogenase 6): MELAS (ORPHA:550, frequent)
- MT-TF (mitochondrially encoded tRNA phenylalanine): MELAS (ORPHA:550, frequent)
- MT-TH: MELAS (ORPHA:550, frequent)
- MT-TK: Mitochondrial DNA-related cardiomyopathy and hearing loss (ORPHA:1349, very frequent)
- MT-TL1: MELAS (ORPHA:550, frequent)
- MT-TQ: MELAS (ORPHA:550, frequent)
- MT-TS1 (mitochondrially encoded tRNA serine 1 (UCN)): MELAS (ORPHA:550, frequent)
- MT-TS2: MELAS (ORPHA:550, frequent)
- MT-TW: MELAS (ORPHA:550, frequent)
- MTHFR: Homocystinuria due to methylene tetrahydrofolate reductase deficiency (ORPHA:395, very frequent); homocystinuria due to methylene tetrahydrofolate reductase deficiency (OMIM:236250)
- MTMR14: Autosomal dominant centronuclear myopathy (ORPHA:169189, frequent)
- MTOR: Macrocephaly-intellectual disability-neurodevelopmental disorder-small thorax syndrome (ORPHA:457485, occasional)
- MTR (5-methyltetrahydrofolate-homocysteine methyltransferase): methylcobalamin deficiency type cblG (OMIM:250940)
- MTRFR: hereditary spastic paraplegia 55 (OMIM:615035); Combined oxidative phosphorylation defect type 7 (ORPHA:254930, frequent)
- MTRR: methylcobalamin deficiency type cblE (OMIM:236270)
- MUTYH: Familial colorectal cancer Type X (ORPHA:440437, occasional)
- MYF6 (myogenic factor 6): Autosomal dominant centronuclear myopathy (ORPHA:169189, frequent)
- MYH3: Autosomal recessive multiple pterygium syndrome (ORPHA:2990, occasional)
- MYH7: MYH7-related skeletal myopathy (OMIM:160500); Laing distal myopathy (ORPHA:59135, frequent); myopathy, myosin storage, autosomal dominant (OMIM:608358, 1/4)
- MYO1H: central hypoventilation syndrome, congenital, 2, and autonomic dysfunction (OMIM:619482, 2/2)
- MYORG (myogenesis regulating glycosidase): basal ganglia calcification, idiopathic, 1 (OMIM:213600)
- MYOT: Distal myotilinopathy (ORPHA:98911, very frequent)
- MYPN: Childhood-onset nemaline myopathy (ORPHA:171439, frequent)
- NAA60: basal ganglia calcification, idiopathic, 1 (OMIM:213600)
- NACC1: neurodevelopmental disorder with epilepsy, cataracts, feeding difficulties, and delayed brain myelination (OMIM:617393)
- NAXD: NAD(P)HX dehydratase deficiency (ORPHA:555402, frequent)
- NAXE: NAD(P)HX epimerase deficiency (ORPHA:555407, frequent)
- NCF1: Williams syndrome (ORPHA:904, very frequent)
- NDC1: neurodevelopmental disorder with achalasia, polyneuropathy, and alacrima (OMIM:621328, 1/1)
- NDNF (neuron derived neurotrophic factor): Kallmann syndrome (ORPHA:478, occasional)
- NDRG1: Charcot-Marie-Tooth disease type 4D (OMIM:601455)
- NDUFAF6 (NADH:ubiquinone oxidoreductase complex assembly factor 6): mitochondrial complex I deficiency, nuclear type 17 (OMIM:618239)
- NDUFS8: mitochondrial complex I deficiency, nuclear type 2 (OMIM:618222)
- NEB (nebulin): nemaline myopathy 2 (OMIM:256030, 1/7); Typical nemaline myopathy (ORPHA:171436, frequent); Intermediate nemaline myopathy (ORPHA:171433, frequent); 2 more
- NECAP1: Non-specific early-onset epileptic encephalopathy (ORPHA:442835, occasional)
- NEFL (neurofilament light chain): Autosomal dominant Charcot-Marie-Tooth disease type 2E (ORPHA:99939, very frequent); Charcot-Marie-Tooth disease type 2E (OMIM:607684, 2/2); Charcot-Marie-Tooth disease dominant intermediate G (OMIM:617882, 2/12)
- NEU1: Sialidosis type 1 (ORPHA:812, very frequent)
- NEUROG1: cranial dysinnervation disorder, congenital, with absent corneal reflex and developmental delay (OMIM:620469, 2/2)
- NF2: Meningioma (ORPHA:2495, occasional)
- NFU1: hereditary spastic paraplegia 93 (OMIM:620938, 1/1)
- NHLRC1: Lafora disease 2 (OMIM:620681, 8/14); Lafora disease (ORPHA:501, frequent)
- NIPA1: Autosomal dominant spastic paraplegia type 6 (ORPHA:100988, very frequent)
- NIT1: brain small vessel disease 4 (OMIM:621313, 4/6)
- NKX2-1: brain-lung-thyroid syndrome (OMIM:610978); hereditary progressive chorea without dementia (OMIM:118700); Benign hereditary chorea (ORPHA:1429, very frequent)
- NKX3-2: spondylo-megaepiphyseal-metaphyseal dysplasia (OMIM:613330, 1/3)
- NKX6-2: NKX6-2-related autosomal recessive hypomyelinating leukodystrophy (ORPHA:527497, frequent)
- NOP56: Spinocerebellar ataxia type 36 (ORPHA:276198, frequent)
- NOTCH2NLC: neuronal intranuclear inclusion disease (OMIM:603472); Oculopharyngodistal myopathy (ORPHA:98897, occasional)
- NOTCH3: cerebral arteriopathy, autosomal dominant, with subcortical infarcts and leukoencephalopathy, type 1 (OMIM:125310); CADASIL (ORPHA:136, occasional)
- NPAT: Familial colorectal cancer Type X (ORPHA:440437, occasional)
- NPHP1 (nephrocystin 1): Joubert syndrome with renal defect (ORPHA:220497, frequent)
- NPR3: Boudin-Mortier syndrome (OMIM:619543, 1/4)
- NTNG1: Atypical Rett syndrome (ORPHA:3095, very frequent)
- NTRK1: Hereditary sensory and autonomic neuropathy type 4 (ORPHA:642, frequent)
- NTRK2: Non-specific early-onset epileptic encephalopathy (ORPHA:442835, occasional)
- NUBPL: mitochondrial complex I deficiency, nuclear type 21 (OMIM:618242)
- NUP54: Familial infantile bilateral striatal necrosis (ORPHA:225154, frequent)
- NUP62: Familial infantile bilateral striatal necrosis (ORPHA:225154, frequent)
- NUS1: Non-specific early-onset epileptic encephalopathy (ORPHA:442835, occasional)
- NUTM2B-AS1 (NUTM2B antisense RNA 1): Oculopharyngodistal myopathy (ORPHA:98897, occasional)
- OBSCN: Genetic recurrent myoglobinuria (ORPHA:99845, occasional)
- OFD1 (OFD1 centriole and centriolar satellite protein): Isolated Joubert syndrome (ORPHA:475, frequent); Orofaciodigital syndrome type 6 (ORPHA:2754, frequent)
- OPA1: Autosomal dominant optic atrophy, classic form (ORPHA:98673, occasional); Behr syndrome (OMIM:210000); optic atrophy with or without deafness, ophthalmoplegia, myopathy, ataxia, and neuropathy (OMIM:125250, occasional)
- OPA3: 3-methylglutaconic aciduria type 3 (ORPHA:67047, occasional)
- ORAI1: combined immunodeficiency due to ORAI1 deficiency (OMIM:612782)
- P4HTM: HIDEA syndrome (ORPHA:436141, frequent)
- PABPN1: oculopharyngeal muscular dystrophy 1 (OMIM:164300, 1/1)
- PACS2: Non-specific early-onset epileptic encephalopathy (ORPHA:442835, occasional)
- PANK2: pantothenate kinase-associated neurodegeneration (OMIM:234200, 18/18); Atypical pantothenate kinase-associated neurodegeneration (ORPHA:216873, occasional); Classic pantothenate kinase-associated neurodegeneration (ORPHA:216866, very frequent)
- PARS2: Non-specific early-onset epileptic encephalopathy (ORPHA:442835, occasional)
- PAX7: myopathy, congenital, progressive, with scoliosis (OMIM:618578, 4/5)
- PDE6D: Isolated Joubert syndrome (ORPHA:475, frequent); Orofaciodigital syndrome type 6 (ORPHA:2754, frequent)
- PDE8B: Autosomal dominant striatal neurodegeneration (ORPHA:228169, frequent); autosomal dominant striatal neurodegeneration type 1 (OMIM:609161, 7/7)
- PDGFB: basal ganglia calcification, idiopathic, 1 (OMIM:213600); Meningioma (ORPHA:2495, occasional)
- PDGFRB: basal ganglia calcification, idiopathic, 1 (OMIM:213600)
- PDK3: X-linked Charcot-Marie-Tooth disease type 6 (ORPHA:352675, very frequent)
- PDPN: 1p36 deletion syndrome (ORPHA:1606, very frequent)
- PEX6: Autosomal recessive spinocerebellar ataxia-blindness-deafness syndrome (ORPHA:95433, frequent); peroxisome biogenesis disorder 4B (OMIM:614863)
- PGAP1: Autosomal recessive spastic paraplegia type 67 (ORPHA:401820, frequent)
- PGAP2: Hyperphosphatasia-intellectual disability syndrome (ORPHA:247262, occasional)
- PGAP3: Hyperphosphatasia-intellectual disability syndrome (ORPHA:247262, occasional)
- PHIP: PHIP-related behavioral problems-intellectual disability-obesity-dysmorphic features syndrome (ORPHA:589905, occasional)
- PHKA1 (phosphorylase kinase regulatory subunit alpha 1): Glycogen storage disease due to muscle phosphorylase kinase deficiency (ORPHA:715, occasional)
- PHKG1: Glycogen storage disease due to muscle phosphorylase kinase deficiency (ORPHA:715, occasional)
- PI4KA (phosphatidylinositol 4-kinase alpha): hereditary spastic paraplegia 84 (OMIM:619621, 1/2)
- PIBF1: Isolated Joubert syndrome (ORPHA:475, frequent)
- PIGL: Hyperphosphatasia-intellectual disability syndrome (ORPHA:247262, occasional)
- PIGO (phosphatidylinositol glycan anchor biosynthesis class O): Hyperphosphatasia-intellectual disability syndrome (ORPHA:247262, occasional)
- PIGS: glycosylphosphatidylinositol biosynthesis defect 18 (OMIM:618143, 4/4)
- PIGV: Hyperphosphatasia-intellectual disability syndrome (ORPHA:247262, occasional)
- PIGW: Hyperphosphatasia-intellectual disability syndrome (ORPHA:247262, occasional)
- PIGY: Hyperphosphatasia-intellectual disability syndrome (ORPHA:247262, occasional)
- PIK3CA: Lynch syndrome (ORPHA:144, occasional); CLOVES syndrome (ORPHA:140944, occasional); Meningioma (ORPHA:2495, occasional)
